Cell type: T cells, Spleen
Species: Mus musculus
Database: singleCellBase
Subtypes: T regulatory cells (Treg); Regulatory T cells (Treg) cluster 1; Regulatory T cells (Treg) cluster 2; Regulatory T cells (Treg) cluster 3; Regulatory T cells (Treg)
Papers: Single-cell gene expression reveals a landscape of regulatory T cell phenotypes shaped by the TCR | Trib1 regulates T cell differentiation during chronic infection by restraining the effector program | Noninvasive ultrasound stimulation of the spleen to treat inflammatory arthritis | Oncolytic Viruses Engineered to Enforce Leptin Expression Reprogram Tumor-Infiltrating T Cell Metabolism and Promote Tumor Clearance | Single-cell transcriptomics of the naked mole-rat reveals unexpected features of mammalian immunity
Tissue: Spleen

Markers, PMID 29434354 (2):
- Foxp3 (forkhead box P3)
- Il2ra (interleukin 2 receptor, alpha chain)

Markers, PMID 29434354 (2):
Tnfrsf18 Tnfrsf4

Markers, PMID 29434354 (2):
- Il2ra (interleukin 2 receptor, alpha chain)
- Foxp3 (forkhead box P3)

Markers, PMID 29434354 (3):
- Ctla4 (cytotoxic T-lymphocyte-associated protein 4)
- Ebi3 (Epstein-Barr virus induced gene 3)
- Gzmb (granzyme B)

Markers, PMID 32150623 (3):
- Cd4 (CD4 antigen)
- Cxcr5 (C-X-C motif chemokine receptor 5)
- Foxp3 (forkhead box P3)

Markers, PMID 30862842 (1):
- Cd3g (CD3 antigen, gamma polypeptide)

Markers, PMID 31471106 (2):
- Foxp3 (forkhead box P3)
- Cd8b1 (CD8 subunit beta 1)

Markers, PMID 31751331 (5):
- Cd27 (CD27 antigen)
- Cd3e (CD3 antigen, epsilon polypeptide)
- Cd4 (CD4 antigen)
- Cd8a (CD8 subunit alpha)
- Timeless (timeless circadian clock 1)

Markers, PMID 31754020 (1):
- Cd3e (CD3 antigen, epsilon polypeptide)

Markers, PMID 32086381 (3):
Cd247 Cd4 Cd8

Markers, PMID 32125286 (3):
Cd8 Cd247 Cd4

Markers, PMID 32641748 (4):
Cd4 Cd8alpha Cxcl9 Foxp3
